Organism: Arabidopsis thaliana
Source: Gene Ontology annotations
Aspect: biological process
Evidence codes: IMP mutant phenotype

Genes annotated directly (3):
- GR1: acts upstream of or within, IMP PMID:18007598
- ANT (Integrase-type DNA-binding superfamily protein): acts upstream of or within, IMP PMID:8742706
- AT2G40360 (Transducin/WD40 repeat-like superfamily protein): acts upstream of or within, IMP PMID:26940494

Shown not to apply (1):
- GPT2 (glucose-6-phosphate/phosphate translocator 2): involved in, IMP PMID:15722468

Further genes annotated to more specific terms (73):
- A7 (Bifunctional inhibitor/lipid-transfer protein/seed storage 2S albumin superfamily protein)
- AHP2
- AHP3 (histidine-containing phosphotransmitter 3)
- AHP5 (histidine-containing phosphotransfer factor 5)
- ARP4 (actin-related protein 4)
- AT1G04030 (eisosome protein)
- AT1G12790 (DNA ligase-like protein)
- AT1G60460 (uncharacterized protein)
- AT1G64625 (Serine/threonine-protein kinase WNK (With No Lysine)-like protein)
- AT2G01990 (XRI1-like protein)
- AT2G30820 (aspartyl/glutamyl-tRNA(Asn/Gln) amidotransferase subunit)
- AT2G33400 (FK506-binding nuclear-like protein)
- AT2G46040 (ARID/BRIGHT AND ELM2 DNA-binding domain-containing protein)
- AT3G20150 (Kinesin motor family protein)
- AT4G19130 (Replication factor-A protein 1-like protein)
- AT5G44040 (eisosome SEG2-like protein)
- ATK1 (kinesin 1)
- AtSPO22 (Tetratricopeptide repeat (TPR)-like superfamily protein)
- BCP1 (homolog of Brassica campestris pollen protein 1)
- CER3 (Fatty acid hydroxylase superfamily)
- COPT1 (copper transporter 1)
- CYCA1;2 (CYCLIN A1;2)
- DAA1 (P-loop containing nucleoside triphosphate hydrolases superfamily protein)
- DAF1 (F-box family protein)
- DAN1 (Alba DNA/RNA-binding protein)
- DAU1 (TRM32-like protein (DUF3741))
- DAU2 (transmembrane protein, putative (DUF679))
- DAW1 (Transducin/WD40 repeat-like superfamily protein)
- DAZ1 (C2H2-like zinc finger protein)
- DAZ2 (C2H2-like zinc finger protein)
- DAZ3 (zinc finger (C2H2 type) family protein)
- DUO1 (myb-like HTH transcriptional regulator family protein)
- ERMO2 (Sec23/Sec24 protein transport family protein)
- FBL17 (RNI-like superfamily protein)
- FU (kinase family with ARM repeat domain-containing protein)
- GEX2
- GPAT1 (glycerol-3-phosphate acyltransferase 1)
- GSL10 (glucan synthase-like 10)
- HAP2 (hapless 2)
- IMPA-8 (importin alpha isoform 8)
- JASON (aspartyl/glutamyl-tRNA(Asn/Gln) amidotransferase subunit)
- KINESIN-12B (phragmoplast-associated kinesin-related protein)
- LIS (WD-40 repeat family protein / small nuclear ribonucleoprotein Prp4p-like protein)
- LRL1 (LJRHL1-like 1)
- LRL2 (LJRHL1-like 2)
- MAPKKK20 (mitogen-activated protein kinase kinase kinase 20)
- MCM8 (minichromosome maintenance 8)
- MEI1 (transcription coactivator)
- MGH3 (male-gamete-specific histone H3)
- MKK6 (MAP kinase kinase 6)
- MMD1 (RING/FYVE/PHD zinc finger superfamily protein)
- MPK4 (MAP kinase 4)
- MPS1 (multipolar spindle 1)
- MS5 (Tetratricopeptide repeat (TPR)-like superfamily protein)
- MYB101 (myb domain protein 101)
- MYB120 (myb domain protein 120)
- MYB33 (myb domain protein 33)
- MYB65 (myb domain protein 65)
- MYB81 (myb domain protein 81)
- MYB97 (myb domain protein 97)
- OPT8 (oligopeptide transporter 8)
- PAKRP1 (phragmoplast-associated kinesin-related protein 1)
- PCR11 (PLANT CADMIUM RESISTANCE 11)
- QRT2 (Pectin lyase-like superfamily protein)
- RAD51C (RAS associated with diabetes protein 51C)
- RPA1A (replication protein A 1A)
- RPA70C (Replication factor-A protein 1-like protein)
- RPT2a (regulatory particle AAA-ATPase 2A)
- RPT2b (AAA-type ATPase family protein)
- SKP1 (S phase kinase-associated protein 1)
- TES (ATP binding microtubule motor family protein)
- TIP5;1 (tonoplast intrinsic protein 5;1)
- XRI1 (x-ray induced transcript 1)

GO term: gamete generation
The generation and maintenance of gametes in a multicellular organism. A gamete is a haploid reproductive cell.
Identifier: GO:0007276
Parent terms: is a multicellular organismal reproductive process; part of sexual reproduction
Child terms with annotated genes: female gamete generation (12); male gamete generation (68)
